Organism: Homo sapiens
Source: miEAA, miRWalk GO mature

microRNAs (20):
- hsa-miR-1-3p
- hsa-miR-1226-3p
- hsa-miR-124-3p
- hsa-miR-128-3p
- hsa-miR-138-5p
- hsa-miR-145-5p
- hsa-miR-148b-3p
- hsa-miR-155-5p
- hsa-miR-194-5p
- hsa-miR-200a-3p
- hsa-miR-204-5p
- hsa-miR-214-3p
- hsa-miR-221-3p
- hsa-miR-27b-5p
- hsa-miR-30a-5p
- hsa-miR-331-3p
- hsa-miR-34a-5p
- hsa-miR-532-3p
- hsa-miR-615-3p
- hsa-miR-744-5p

microRNA set: GO0031641 regulation of myelination
